# type 1 galanin receptor binding

Organism: Canis lupus familiaris
Source: Gene Ontology annotations
Aspect: molecular function
Evidence codes: ISS sequence or structural similarity

Binding to a type 1 galanin receptor.

Genes annotated directly (1):
- GAL (galanin and GMAP prepropeptide): enables, ISS

Identifier: GO:0031764
Parent terms: is a galanin receptor binding
